microRNA set: regulation of macroautophagy
Species: Homo sapiens
Database: miEAA, miRPathDB GO Biological process mature

microRNAs (22):
- hsa-miR-106b-5p
- hsa-miR-107
- hsa-miR-128-3p
- hsa-miR-130a-3p
- hsa-miR-130b-3p
- hsa-miR-133b
- hsa-miR-140-5p
- hsa-miR-155-5p
- hsa-miR-16-5p
- hsa-miR-17-5p
- hsa-miR-196b-5p
- hsa-miR-199a-5p
- hsa-miR-221-3p
- hsa-miR-301a-3p
- hsa-miR-3177-3p
- hsa-miR-33a-5p
- hsa-miR-34a-5p
- hsa-miR-451a
- hsa-miR-454-3p
- hsa-miR-494-3p
- hsa-miR-625-3p
- hsa-miR-6810-3p
